Phenotype: meiotic recombination: absent
Species: Saccharomyces cerevisiae S288C
Database: Saccharomyces Genome Database phenotype annotations
Description: The exchange of genetic material between non-sister chromatids in a pair of homologous chromosomes during meiosis.

Genes whose perturbation gives this phenotype (3):
- SPO11 (DNA topoisomerase (ATP-hydrolyzing)): null, homozygous diploid, double strand breaks are not detected, and there is no induction of meiotic recombination PMID:9121560
- HOP2 (Hop2p): null, homozygous diploid PMID:9708739
- MEC1 (protein kinase MEC1): null, classical genetics PMID:8065923
